Organism: Mus musculus
Source: miEAA, miRTarBase mature

microRNAs (6):
mmu-miR-495-3p, mmu-miR-1192, mmu-miR-290a-5p, mmu-miR-292a-5p, mmu-miR-3065-5p, mmu-miR-339-5p

microRNA set: Gata1
